# hsa-miR-197-3p

Organism: Homo sapiens
Source: DIANA-TarBase v9

Targets supported by CLASH (7):
ACVR1B, IARS2, METTL4, NUS1, RAD23B, RPL22, SH3BP2

Targets supported by CLASH, HITS-CLIP, PAR-CLIP, qCLASH (1):
DCBLD2

Targets supported by CLASH, PAR-CLIP (2):
HSPD1, SRCAP

Targets supported by Chimeric fragments (1):
- NIN (ninein)

Targets supported by HITS-CLIP (688):
RPL36A-HNRNPH2, NAV2, ZC3H7A, CREG1, SUGT1, SYNE1, PSMC2, SOX9, VAV3, CPNE6, CCDC92B, HSPG2, NR2C2, ENSG00000267261, SNX6, ENSG00000287725, RPL37A, TYMS, ENSG00000261832, FNBP1L, PPP6R2, SLC20A2, TAGLN3, TMED5, HMCN1,
EIF5, DLD, PPP1R7, SLC12A6, PGRMC1, SNCB, ZC2HC1A, CORO2B, HIRA, VLDLR, PAAF1, RSPRY1, GALNT15, XPO4, UVRAG, SNRPF, CLSTN3, STAT1, PCDHAC2, FLT4, DIP2C, MICAL3, CDK5RAP1, FIGNL1, FRY,
DTNB, DLX5, PLEKHM3, CAND2, TAF1, STAG1, ANKH, ENSG00000283977, ADAMTS1, CEP44, PRMT2, BTBD10, SLCO3A1, GNAO1, RIF1, ACTR3B, PI4KA, CSNK2A3, KAT6A, PLPPR2, CCPG1, RAB35, ELAPOR2, NRAP, ULK4,
HSPA2, BICD1, BCR, ALPK3, NCAM1, MCM8, RAB3GAP1, ENSG00000254692, UCP2, ATXN7L2, TTPAL, FLT1, FEZ1, TOP2B, ZBTB6, ARID5B, OSBPL3, RAB28, SLC8A2, SS18L1, SORBS1, DDX42, YPEL1, CNTN2, ENO2,
NME2, TASOR2, HIP1R, XPO5, PCSK2, MPRIP, SLIT2, TIMM10B, EDA, DOCK9, GAN, BANF1, SHMT2, PLXNA4, POLR3A, ZPR1, ACO1, PREX1, SMG8, MTCL3, SLC32A1, ZNF483, ATP8A2, CLN3, TRAM2,
DDI2, TAOK1, ENSG00000285827, SIPA1L1, NRARP, MYEF2, CDT1, DGKA, MED10, SLC16A9, CHUK, PNRC2, SEMA4G, TBC1D20, PLXNB1, NPLOC4, TLN2, BLTP3A, HNRNPLL, FIG4, NDUFS5, TM9SF2, PELI1, BDP1, PGGT1B,
KCNJ11, LRIG2, LSM14A, FAT3, DDX59, SLC25A24, PCMTD2, RBM6, CCNB2, TAOK3, BSN, KIF3C, DUSP6, TBC1D9B, GARNL3, ATG101, FNIP1, ENSG00000288698, CHML, TACC1, SUN1, PLAGL2, YARS1, EHMT2, ZNF43,
PSMD12, GSN, NAA10, FBH1, ASTN1, ENSG00000285218, FBXO46, TMEM179, CCDC92, SPARC, SLC25A6, CDCA4, SRPK2, CHGA, TAF1B, PC, DUSP7, WDR37, PPP2R5A, TMEM237, SUN2, PANK1, ARFGEF3, NEK6, SLC4A8,
IGFBP2, RASL11B, PGK1, ABCC8, AMMECR1L, TRIT1, PCYT1A, SELENON, NEFM, ENSG00000285238, KBTBD4, PSMB1, NUP210, LRP1, TKFC, MON2, HACD3, CCT7, HECTD4, GREB1, ZBTB12, PRPF39, NAXE, ASNS, RBM12,
HACL1, FUS, XRCC5, POLR3F, KIFBP, SPAG5, ABCD3, PTGES3L-AARSD1, LATS1, TFAP2A, AP5S1, ECH1, TOP3A, PDE2A, DLG5, RHOBTB2, PAK3, UGP2, WIZ, HTATIP2, VIM, SERPINA1, BDH1, NTRK2, PLXNB2,
SLC5A3, RIMS1, HSPH1, RANBP6, TEAD2, PPIG, UBR2, RYR2, EVPL, EXOSC9, LTB4R, KDM5A, SLC12A5, TRAPPC1, DPM1, DTX1, MRPS11, DYNC2H1, COL12A1, MDFIC, CAPN7, BAZ1B, NGFR, SERINC1, ASXL3,
DCAF8, NECAB1, CNPY2, POLR3GL, ENSG00000144785, CHST11, PCDHB16, CMSS1, API5, SLC8A1, REXO1, CSNK2A2, ARMCX1, EFR3B, SERINC2, TSC2, IRF2BP2, NSMF, SLC25A39, DPYSL5, ZMYND11, PRDM8, PEX13, ENPP5, GMCL2,
TNRC6C, CHCHD3, CDH6, ERLIN2, EI24, TTBK2, GLO1, LMO4, MKNK1, ATP6V1A, HTRA1, KLHL21, DYSF, ATP6V1F, DLGAP1, EFTUD2, ADD2, SHROOM3, ASCC3, ZNF408, RPTOR, FXR2, TET2, MAPK1, GALNT1,
CAVIN2, NAV1, USP33, CRTAC1, CIB1, SETD3, KDM4B, SRRT, ADAM22, AKR1B1, INSIG2, LEMD3, B3GAT1, RTN4RL2, FLOT1, WASHC4, SLC46A2, SMARCC2, PPOX, CWF19L2, SDC3, FBXO38, B4GALT3, ENDOD1, INPP4B,
NPTXR, ALDH9A1, RPS16, PEAK1, SCG3, PAN3, MAP1A, AMD1, SRSF4, BTAF1, SH3BP4, ZDHHC9, ZER1, POGLUT2, SLC8A3, COL4A5, PSMC6, ENSG00000258465, EPB41L5, LBR, ENSG00000281938, TNS3, OGA, PTPN13, SYBU,
PYGO1, CLCN4, SECISBP2, SYT7, NEO1, TRAPPC4, AARSD1, PRRC2B, SLC25A1, YIPF4, CIRBP, DNA2, GNA13, KLHL29, IBTK, INO80E, NARF, UHRF2, SPG11, AK4, GRIA3, ARFGEF2, ZYG11B, RAB5B, ASXL1,
UNC80, SNCG, NLGN2, GGA1, CCNT2, UNC13C, GAB1, CNP, HADHA, FAXC, EFEMP1, FIBP, PTPRO, ARB2A, VSTM2L, CEMIP, UGCG, SCNN1A, DDX3X, ENSG00000255330, CBR3, TTL, COASY, RLIM, VAV2,
CLCN3, RUFY1, SRSF7, PAXBP1, ZSCAN25, FTSJ3, STMN2, CDIN1, STAU2, TMEM184B, SETBP1, XPO6, GPR155, MAPK8, HTR1B, HIPK2, TUG1, ZUP1, GNPTAB, MRPL15, KLHDC1, PNMA1, AP4B1, TMX2-CTNND1, USP3,
CARNS1, ADGRL3, ATRX, PADI2, ATP6V1D, C5orf22, ERBB3, FARP1, RANBP2, HNRNPH2, NIFK, ALDH5A1, LYST, SFR1, MYO10, PLEKHJ1, MUSK, MARS2, CBR1, TGFB3, MRPS33, SIN3B, NFYA, FAM199X, SMCR8,
GFAP, NUAK1, EIF5B, NXPE3, HCCS, PGAM1, NDUFS1, SLC39A3, NMT1, SV2B, EPC2, POU2F1, SUPT5H, DIS3L, GBP2, TNFRSF21, ENSG00000273734, HSPA4, NCKAP1, PRKCZ, SGMS1, LAMTOR4, NEDD1, UBE2Q1, MRTFB,
FHL2, KIF5C, PBRM1, COL3A1, ENSG00000286235, GLT1D1, WDR3, WDR7, CTNND1, KLHL26, C22orf39, TM9SF1, ZKSCAN1, PTDSS2, DLGAP2, FAM168B, SLC7A1, NCBP2, PUF60, SIRT2, CSF1, TOMM20, RIC8A, H1-3, GPR107,
ENSG00000257921, FRK, XPO1, CALN1, C3, TIAM1, BRD3, SCD, TOM1L1, SMAP1, EIF2S1, SESN3, PCNX1, CLSTN2, HCN1, LRRK2, ACSL6, PLEKHA1, BMP6, PDLIM5, SLC30A9, PDHA1, L3MBTL2, TBCE, LNPEP,
TAF1A, PSEN1, HSPA4L, DLG3, CLCN7, SDHB, PYGL, CAPRIN1, ECD, PIK3C3, TES, XIRP1, NID1, ZNF3, CYLD, RNF11, HECTD1, CACNA1A, RIC3, NR1D2, PLXDC2, EPHA4, ADPRM, POLK, COL1A2,
KIF1A, E2F7, RELCH, ASH2L, FUNDC1, ZZZ3, PTAR1, DENND5A, SH3PXD2B, KLHL7, TMED8, POLR3H, BABAM1, HK2, MED16, ZFP14, CHN1, GOT2, TMEM132C, SEC24B, BTBD7, IKBKB, PSMA1, ENSG00000269307, HAPLN4,
H1-5, STK38L, RNF217, LNPK, SAFB, AKAP9, KAT2A, SMARCA4, DHX40, PYGB, AGO4, POLE2, SLC22A5, GABBR2, AKIRIN1, USP13, SEC31A, NOTCH3, ABCF1, TMTC1, GOPC, TMEM161A, PPFIA1, GPN2, NFX1,
NIPA2, ESYT1, FAM174A, TCF12, ZNF507, VAMP3, ABCE1, OPTN, ROBO1, YPEL4, GABPB1, UBAP2, KIF1B, ENSG00000285000, KIF20A, RMI1, OGDH, PFKM, CAMK4, CFLAR, HMCES, SUGP2, TIMELESS, CHD2, RSF1,
ABHD8, CAMKV, DNAJA2, SIRT1, KHDRBS3, DNAJB14, CLOCK, PCBD2, TCOF1, CCND1, DNAJB2, SCN3B, KIF5A, ANKRD12, GRIN2A, NSG2, GIPC1, ANK2, CEPT1, NDST1, TIAM2, SNAPC1, DOP1B, TNKS2, MATN3,
CALM2, PKP4, ENSG00000261582, AQR, FBXO21, FOXJ2, MPDZ, PRR12, CAP2, CAMK2D, RAP1GDS1, DIP2A, PATL1

Targets supported by HITS-CLIP, PAR-CLIP (224):
TENT4B, CTNNB1, CAD, LETM1, APLP2, MCM2, HNRNPA0, PHF20, FLNA, ASH1L, NDRG4, GPX4, RPS15, PKM, TP53BP1, PRKAA1, HERC2, PHGDH, MAN1A2, ESRP1, RPA1, VPS35, TRRAP, ARHGAP12, ITGB4,
CHD7, ACACA, EGFR, LIG3, RUVBL2, EIF4G3, ZNF609, DIP2B, CPSF2, DYNC1H1, SF3B1, SAMD4B, SRRM2, HNRNPD, NUP153, EXT2, NME1-NME2, MAP2K3, MYCBP2, STK10, SLC4A2, PTPRK, MAP1B, DR1, MED13,
BLTP2, CAP1, PTPRF, ARL6IP1, MTA2, RPL5, BAG6, PTK2, ACAT1, FRAS1, COA7, CMIP, FUBP1, FASN, DICER1, DDRGK1, PITPNA, EIF3A, KMT2A, PPP3CA, CSE1L, USP34, SPTBN1, CD81, KTN1,
MLEC, GAPDH, HNRNPF, SYNCRIP, WDR26, LMNA, MBD6, GANAB, TUBB4B, SART1, SETD2, CPT1A, AP2A1, MYBL2, RGP1, CLUH, UBR4, EIF4G1, LARP1, BCAS3, SESTD1, PSMB4, MYOF, ADGRL1, OSBP,
GRB2, EIF6, AGGF1, EEF2, ETF1, ADD1, LRRC8A, KMT5B, KRT7, RNF220, PLEC, TRAK1, SYAP1, ZNF644, GLUD1, E2F3, COL1A1, GOLGB1, RFX1, DDX17, RBBP5, MDH2, GLG1, PRKAR2A, IQGAP1,
VPS13D, PARP2, MYH9, SPEN, SPRED2, NCOA6, PSMD5, HNRNPH1, KLHL15, FLNB, SARS1, PRPF8, CLTC, OAZ1, FBXW5, CDK16, SUPT6H, DYNLL2, ARPC5L, RNF13, FLNC, SNRNP200, ADCY3, PPP2CA, RAB1B,
IL6ST, AHCY, ANP32B, DNAJA3, ZMYM3, INHBB, ELF1, ZFHX3, DDX21, PURA, MYH14, PAF1, PDCD6IP, FRRS1L, HTT, PRRC2A, SF3A1, ARID1A, GAPVD1, PFKFB3, MYC, KMT2C, ABHD2, UGGT1, MVP,
CHD4, SEC14L1, PITPNB, INTS1, DYRK1A, CANX, EIF1AD, TMED9, HAPSTR1, MED13L, TLN1, LTN1, SMG1, GTF3C1, PCDH1, SFPQ, BBX, AARS1, SLC45A4, TTN, CSDE1, CCAR1, CFDP1, AIFM1, NCOA3,
HSPA8, ENOPH1, KDM6B, SYMPK, CELSR2, FBXW7, PPP1CC, ZBTB7A, CKAP5, SDAD1, SYNJ2, HUWE1, DDHD1, HYOU1, WDR44, DIAPH1, TTC3, CAND1, KDM2A, PLOD2, EDC4, H4C3, ALDH18A1, RDX

Targets supported by HITS-CLIP, PAR-CLIP, qCLASH (6):
SET, RPL23, MACF1, TGM2, PANK3, KPNB1

Targets supported by HITS-CLIP, qCLASH (7):
GCN1, PPT1, MTREX, ATP5PB, POLRMT, GSTP1, VAT1L

Targets supported by Luciferase Reporter Assay (1):
CD82

Targets supported by PAR-CLIP (1115):
ABCC1, ABCC10, ABCD1, ABCF2, ABCG1, ABHD14B, ABL1, ABT1, ACBD3, ACOT7, ACSL3, ACTB, ACTN4, ACVR2B, ADAM9, ADAR, ADCY9, ADRA2C, AFF1, AGAP2, AGPAT2, AGPAT3, AGRN, AHCYL1, AHNAK,
AHNAK2, AHSA1, AKT2, AKT3, AL590132.1, ALDH1A3, ALDH1L1, ALKBH5, AMOTL1, AMOTL2, ANAPC1, ANAPC4, ANKHD1-EIF4EBP3, ANKLE2, ANKRD40, ANKRD50, ANKRD52, ANKZF1, ANLN, ANP32A, ANXA2, ANXA3, AOC2, AP1G1, AP2B1,
AP3M1, APOL6, APP, ARF1, ARHGAP18, ARHGAP19, ARHGAP21, ARHGAP23, ARHGEF16, ARHGEF17, ARID1B, ARMC5, ARPC2, ARRDC3, AS3MT, ASAP2, ASF1B, ASXL2, ATAD2, ATF7IP, ATG9A, ATIC, ATP10A, ATP1A1, ATP2A2,
ATP2B4, ATP5F1A, ATP6V0A1, ATP6V0E1, ATXN3, ATXN7L3, AXL, AZIN1, B4GALNT1, BACH1, BAD, BAZ2A, BBOF1, BCL2L1, BCL2L12, BCL9L, BCOR, BDKRB2, BICRA, BIN1, BPGM, BRAP, BRD2, BRD8, BRPF3,
BRWD1, BRWD3, BSG, BUD23, BZW2, C11orf58, C19orf53, C1orf52, C1QBP, C21orf91, C2orf68, C8orf76, CACNA2D2, CACNB1, CACUL1, CALD1, CALM3, CALR, CAMK2N2, CAPN1, CAPN2, CAPZA1, CAPZB, CARS1, CASZ1,
CAV1, CAVIN1, CBFA2T2, CBFB, CBLL1, CBX3, CBX5, CCAR2, CCDC117, CCDC77, CCL22, CCND2, CCNF, CCNI, CCNL1, CCT2, CCT3, CCT4, CCT5, CD151, CD2AP, CD2BP2, CD46, CDC40, CDC42,
CDC42BPB, CDCA7, CDK12, CDK17, CDK18, CEBPG, CELF1, CENPO, CEP170B, CERCAM, CGGBP1, CHAF1A, CHD3, CHD6, CHD8, CHEK1, CHERP, CHFR, CHI3L2, CHMP1A, CHMP7, CHP1, CHPF, CHST3, CHTF8,
CIB2, CIZ1, CKB, CLASRP, CLCN2, CLINT1, CLIP4, CLSTN1, CLTA, CMPK1, CNBP, CNIH4, CNKSR2, CNN3, CNOT1, CNOT10, CNTNAP1, COG8, COL4A2, COLGALT1, COPB1, COPB2, COPZ1, COQ8A, CORO1C,
CPA4, CPEB3, CPNE3, CPSF1, CPSF6, CREBBP, CRTAP, CSNK2A1, CSRP1, CTBP2, CTNNA1, CTSD, CWC22, CYB561, CYB5B, CYB5R1, CYCS, CYP19A1, DAAM1, DAB2IP, DAD1, DAG1, DAXX, DAZAP1, DCC,
DCTN1, DCTN4, DDB1, DDR1, DDX18, DDX24, DDX47, DDX54, DDX56, DDX6, DEF6, DGCR2, DGKH, DHCR7, DHRS7, DHX30, DHX8, DKC1, DLX1, DNAJA1, DNAJB12, DNAJC2, DNM2, DOK4, DOT1L,
DPF1, DPF2, DPM2, DPP8, DRC1, DST, DUS1L, DUSP22, DUSP4, E2F4, EEF1A2, EFHD2, EHD1, EHD2, EHF, EIF3C, EIF3F, EIF3H, EIF4A2, EIF4B, EIF4E2, EIF4H, EIF5A, EIF5AL1, ELAVL1,
ELFN2, ELK1, ELOC, ELOF1, EMILIN2, EML4, ENSA, ENSG00000198211, ENSG00000250644, ENSG00000258674, ENSG00000263020, EP400, ERAL1, ERAP1, ERBB2, ERC1, ERCC6L2, ERLIN1, ERP29, ERRFI1, ESRP2, ETFB, EVI5L, EXOSC8, EZR,
FADS2, FAM193A, FAM20B, FAM32A, FAM50A, FAM53C, FAM91A1, FARP2, FASTKD1, FAT1, FBRSL1, FBXL18, FBXL19, FBXO11, FBXO28, FBXO42, FBXW2, FEM1B, FGF18, FGFRL1, FHOD3, FIZ1, FLII, FMNL2, FN1,
FNBP4, FOSL2, FOXE1, FOXK1, FOXK2, FOXO3, FOXP4, FREM2, FRMD4A, FURIN, FZD3, FZD8, G3BP1, G3BP2, GADD45A, GAK, GALNT6, GAS2L1, GATAD2A, GATAD2B, GBF1, GCC1, GDI1, GEMIN4, GGA3,
GGNBP2, GIGYF1, GIGYF2, GLE1, GLRA2, GNA11, GNB1, GNL2, GOLM1, GOLPH3, GOLPH3L, GPAM, GPATCH3, GPATCH8, GPN1, GPR161, GPT2, GRIK4, GRK2, GRK6, GRPEL1, GSE1, GSK3B, GSPT1, GTF2F1,
GUCY1A2, H1-2, H1-4, HARS1, HARS2, HAT1, HAX1, HCFC1, HDAC2, HDAC7, HDGFL2, HDLBP, HIPK1, HLTF, HMGA1, HMGA2, HNRNPC, HNRNPCL1, HNRNPL, HNRNPM, HNRNPU, HNRNPUL1, HOXC10, HPCAL1, HSP90AB1,
HSPA1A, HSPA1B, HSPA5, HSPA9, HSPBP1, ICE2, ID1, IDE, IDH3A, IER3IP1, IFITM1, IGF2R, IGHMBP2, IL4I1, IL4R, IL6R, ILF2, ILF3, ILKAP, INCENP, IPO13, IPO7, IQGAP3, IQSEC1, IQSEC2,
IRAK1, IRF2BP1, IRS1, IRS2, ISL2, ITGA3, ITGB8, ITIH1, ITM2A, ITPR3, ITSN2, JAK1, JARID2, JMJD1C, JMJD6, JPH3, JUP, KANSL1, KBTBD2, KCMF1, KCNU1, KCTD1, KCTD3, KDELR2, KDM3B,
KDM6A, KHDRBS1, KIAA0040, KIAA1549L, KIF14, KIF1C, KIF2C, KIF3B, KIRREL1, KLC2, KLF6, KLHL20, KLHL23, KMT2B, KMT2D, KMT2E, KPNA2, KPNA4, KPNA6, KRR1, KRTCAP3, LAMA3, LAMC2, LAMP2, LCN2,
LCOR, LDB1, LDHA, LDLR, LDLRAD3, LIMK1, LIMK2, LMNB2, LOC112694756, LOC128125822, LONP1, LPAR3, LRP1B, LRRC59, LSR, LTA4H, LTBP3, LUC7L3, LYN, MACROH2A1, MAFG, MAFK, MAK16, MAL2, MAML1,
MAOB, MAP1S, MAP2, MAP2K1, MAP4K4, MAPK8IP3, MAPKAPK3, MAPRE2, MARK2, MARS1, MAT2A, MATR3, MAVS, MAX, MCL1, MCM4, MCM5, MCTS2, MDN1, MECP2, MED15, MEF2D, MESD, MET, METAP2,
METTL13, METTL16, MFHAS1, MFN1, MFN2, MGA, MGAT3, MGAT4B, MID1IP1, MID2, MIDN, MISP, MKI67, MKNK2, MLXIP, MMD, MN1, MNT, MOB3A, MORF4L2, MPDU1, MRFAP1, MRPL24, MRPS17, MRPS18B,
MRPS5, MS4A4A, MT-CYB, MT-ND4L, MTA3, MTCL1, MTCL2, MTERF4, MTHFD1, MTHFD2, MTOR, MTPN, MYH10, MYO18A, MYO1E, MYO1G, MYO5A, N4BP3, NAA25, NADK, NAIF1, NAP1L1, NASP, NAT14, NAXD,
NCAPG2, NCK2, NCLN, NCOA2, NDUFV1, NEDD4, NEK8, NET1, NEURL4, NF1, NF2, NFATC3, NFATC4, NFE2L1, NFIC, NFIX, NFKB1, NGRN, NHERF2, NHP2, NHSL3, NKRF, NME1, NOAZFP, NOL4L,
NOM1, NONO, NOP58, NOTCH2, NPHP4, NR2F2, NRAS, NRBP1, NRBP2, NRIP1, NSD1, NSD2, NTRK1, NUBP2, NUCKS1, NUDC, NUDCD1, NUFIP2, NUP107, NUP160, NUP205, NUP58, NUP62, NUPR1, NVL,
OAT, ODC1, OIP5, OLFM1, ORAI1, ORMDL1, ORMDL3, OSER1, OTOP2, OTUD7B, P2RY1, P4HB, PA2G4, PABIR2, PABPC1, PAK4, PALM2AKAP2, PANK2, PARD6B, PARP1, PBK, PCBP1, PCDHGA12, PCF11, PCGF5,
PCNA, PCNX3, PCSK7, PDCD11, PDE11A, PDE12, PDIA3, PDP1, PDPR, PELP1, PER1, PERP, PEX26, PFAS, PFN1, PFN2, PGD, PHB2, PHF12, PHF14, PHLDA1, PHLDA3, PHLDB2, PIEZO1, PIKFYVE,
PIM3, PIP4K2B, PIP5K1A, PITX1, PIWIL1, PKN1, PKN2, PKP1, PLCD3, PLCXD2, PLD3, PLEKHF2, PLP2, PLXNA1, PMF1, PNPLA6, POGZ, POLD2, POLDIP3, POLR2A, POLR2B, POLR2H, POLR3D, POMK, POR,
PPIF, PPM1K, PPP1CA, PPP1R12A, PPP1R15A, PPP1R15B, PPP1R9B, PPP2R1A, PPP2R5D, PPP2R5E, PPP4R3B, PPP6R1, PPWD1, PRC1, PRDM15, PRDX5, PRKAR1A, PRKD2, PRKDC, PRMT1, PRPF19, PRPF4, PRRC2C, PSAP, PSMA4,
PSMB10, PSMB3, PSMC4, PSMD13, PSMD2, PSMD8, PSME4, PSMF1, PTBP1, PTCH1, PTGFRN, PTMA, PTMS, PTPN14, PTPRS, PXDC1, PXDN, QARS1, QKI, QRICH1, QSER1, QTMAN, RAB10, RAB24, RAB3GAP2,
RAB7A, RAC3, RACK1, RAD21, RAD50, RAF1, RALA, RALBP1, RAN, RANBP1, RANGAP1, RAPH1, RBAK, RBM17, RBM25, RBM26, RBM3, RBM42, RBM5, RC3H1, RC3H2, RCC1, RCC2, RCOR1, RCOR2,
RDH10, RECQL4, RFFL, RFK, RGSL1, RHOA, RING1, RIOK3, RLF, RNF145, RNF167, RNF187, RNF20, ROCK1, RPA3, RPL11, RPL13, RPL13A, RPL15, RPL3, RPL30, RPL31, RPL4, RPL8, RPN1,
RPP14, RPS23, RPS24, RPS29, RPS3, RPS6KA2, RPS6KA4, RPUSD2, RRM2B, RRP12, RRP1B, RSL1D1, RSRC2, RTN4, RUSC2, RUVBL1, RXRA, S100A16, SACK1G, SACK1H, SAR1A, SBF1, SCAMP5, SCAP, SCN2A,
SEC23A, SEC24C, SEC62, SECISBP2L, SEMA4B, SEMA4C, SEPTIN2, SERBP1, SERF2, SERINC3, SERPINH1, SESN2, SETD1A, SETD1B, SETD5, SETD7, SETDB1, SETX, SF1, SF3B2, SF3B3, SF3B4, SF3B5, SFN, SFT2D2,
SGK1, SGSM2, SGTA, SH2B1, SH2B3, SH3KBP1, SH3RF1, SHANK3, SHCBP1, SHPRH, SHROOM2, SIAH2, SIGMAR1, SIK3, SIN3A, SIRPA, SKIL, SLAMF1, SLC16A3, SLC19A2, SLC20A1, SLC22A23, SLC35A4, SLC39A1, SLC39A14,
SLC39A6, SLC39A7, SLC3A2, SLC44A2, SLC52A2, SLC68A1, SLC75A1, SLC7A5, SLTM, SMAD2, SMAD5, SMARCA5, SMARCB1, SMARCC1, SMC1A, SMG5, SMIM8, SMU1, SNAP29, SND1, SNRNP70, SNRPB2, SNTB2, SNUPN, SNX12,
SNX30, SOD2, SOX13, SP1, SP8, SPECC1, SPECC1L, SPEG, SPINK5, SPRED1, SPRY4, SPTAN1, SPTLC3, SREBF2, SRGAP1, SRM, SRP14, SRSF1, SRSF11, SRSF3, SS18, SSNA1, SSR1, SSR3, SSRP1,
ST14, STARD13, STARD7, STARD9, STAU1, STC2, STEAP3, STIL, STIP1, STK35, STMN1, STRIP2, STRN3, STT3A, SUB1, SUCO, SUPT16H, SVOP, SYPL1, SYTL5, SZRD1, TADA2B, TAF4, TAGLN, TANC1,
TARDBP, TARS1, TAX1BP1, TBC1D10B, TCF19, TCF20, TEAD1, TERF2IP, TET3, TEX264, TFDP1, THBS1, THOC5, THUMPD1, THUMPD3, TICAM1, TIMM17A, TIMP2, TJP1, TK1, TM9SF3, TMBIM6, TMED1, TMEM248, TMEM259,
TMEM39B, TMEM63B, TMEM9, TMEM94, TMTC4, TMUB2, TNFAIP2, TNFRSF12A, TNFSF9, TNKS, TNPO1, TNPO2, TNPO3, TNRC18, TNRC6B, TPD52L2, TPR, TPT1, TPX2, TRA2A, TRADD, TRAF2, TRAF7, TRIM33, TRIP12,
TRPC1, TRPS1, TSC22D2, TSC22D4, TSEN54, TSHZ1, TSLIG2, TSN, TSNAX, TSPAN14, TTC39A, TTLL12, TUBA1A, TUBA1C, TUBA4A, TUBB, TUBB1, TUT4, TXLNG, TXNDC11, TXNDC15, TXNDC5, TXNL1, TXNRD1, UBA1,
UBAP2L, UBE2D3, UBE2K, UBE2O, UBE2R2, UBE3A, UBE3B, UBN1, UBTF, UNC13B, UNC5B, UPF1, UPF2, UQCC1, UQCRC1, USF3, USP22, USP36, USP38, USP5, UTY, VAMP2, VARS1, VCL, VCP,
VCPIP1, VILL, VIRMA, VKORC1, VPS18, VPS28, VPS45, WASL, WBP2, WDFY3, WDR1, WDR20, WDR43, WDR45B, WDR46, WDR6, WDR76, WDR82, WDTC1, WIPF2, WRNIP1, WWP2, XPO7, XRCC6, XRN2,
XYLT2, YLPM1, YTHDF3, YWHAE, YWHAG, YY1, ZBTB18, ZBTB34, ZBTB39, ZC3H4, ZC3H7B, ZCCHC17, ZCCHC8, ZDHHC8, ZFP36, ZFP91, ZFYVE26, ZGPAT, ZHX3, ZMYM2, ZMYM5, ZNF107, ZNF124, ZNF185, ZNF207,
ZNF219, ZNF275, ZNF407, ZNF48, ZNF496, ZNF502, ZNF516, ZNF618, ZNF638, ZNF805, ZNF827, ZNFX1, ZRANB1, ZW10, ZZEF1

Targets supported by PAR-CLIP, qCLASH (12):
- CBX4 (chromobox 4)
- CYTH1 (cytohesin 1)
- MARCKSL1 (MARCKS like 1)
- SDC4 (syndecan 4)
- LSM4 (LSM4 homolog, U6 small nuclear RNA and mRNA degradation associated)
- TPM4 (tropomyosin 4)
- RNF213 (ring finger protein 213)
- HNRNPA2B1 (heterogeneous nuclear ribonucleoprotein A2/B1)
- GALNT2 (polypeptide N-acetylgalactosaminyltransferase 2)
- MT-ND6 (mitochondrially encoded NADH dehydrogenase 6)
- HSP90AA1 (heat shock protein 90 alpha family class A member 1)
- ACTR3 (actin related protein 3)

Targets supported by qCLASH (27):
SELENOS GUCY1B1 TMSB4X INTS4 CDC73 CENPW TMEM256-PLSCR3 SLC25A5 SMS H2BC8 SSH1 ACOT11 BCL7A AKAP12 ACTR2 NOA1 PICALM VHL EPHB2 JUN RAB11FIP2 ANKHD1 TUBA1B GDF2 MTF1
RGPD5 HIC1
